# mmu-miR-3618-5p

Organism: Mus musculus
Source: DIANA-TarBase v9

Targets supported by HITS-CLIP (5):
- Bag4 (BCL2-associated athanogene 4)
- Bicd2 (BICD cargo adaptor 2)
- Huwe1 (HECT, UBA and WWE domain containing 1)
- Sema4b (sema domain, immunoglobulin domain (Ig), transmembrane domain (TM) and short cytoplasmic domain, (semaphorin) 4B)
- Zfp507 (zinc finger protein 507)
